GO Molecular Function Annotations 2025
Organism: Homo sapiens
Source: Harmonizome
curated annotations of genes with molecular functions

## purine ribonucleotide binding
Interacting selectively and non-covalently with a purine ribonucleotide, any compound consisting of a purine ribonucleoside that is esterified with (ortho)phosphate or an oligophosphate at any hydroxyl group on the ribose moiety. (Gene Ontology, GO_0032555)
Genes: RRAGB, UCP1

## collagen binding involved in cell-matrix adhesion
Any collagen binding that occurs as part of cell-matrix adhesion. (Gene Ontology, GO_0098639)
Genes: ITGA1, ITGA10, ITGA11, ITGA2, ITGB1

## 5'-deoxynucleotidase activity
Genes: HDDC2, NT5E

## galactose transmembrane transporter activity
Genes: SLC2A2, SLC2A3, SLC45A1, SLC5A1

## A1 adenosine receptor binding
Interacting selectively and non-covalently with an A1 adenosine receptor. (Gene Ontology, GO_0031686)
Genes: P2RY1, P2RY2

## chenodeoxycholate 7-alpha-dehydrogenase (NAD+) activity
Genes: HSD17B10

## sugar transmembrane transporter activity
Catalysis of the transfer of a sugar from one side of the membrane to the other. A sugar is any member of a class of sweet, water-soluble, crystallizable carbohydrates, which are the monosaccharides and smaller oligosaccharides. (Gene Ontology, GO_0051119)
Genes: SLC2A11, SLC2A7, SLC45A3, SLC50A1

## fumarate transmembrane transporter activity
Genes: SLC13A2

## glycerol-3-phosphatase activity
Genes: PGP

## histone H2BS36 kinase activity
Genes: PRKAA1, PRKAA2

## tyrosine-tRNA ligase activity
Catalysis of the reaction: L-tyrosine + ATP + tRNA(Tyr) = L-tyrosyl-tRNA(Tyr) + AMP + diphosphate + 2 H(+). (Gene Ontology, GO_0004831)
Genes: YARS1, YARS2

## dimethylallyltranstransferase activity
Catalysis of the reaction: dimethylallyl diphosphate + isopentenyl diphosphate = diphosphate + geranyl diphosphate. (Gene Ontology, GO_0004161)
Genes: FDPS

## cysteine transmembrane transporter activity
Catalysis of the transfer of cysteine from one side of the membrane to the other. (Gene Ontology, GO_0033229)
Genes: MFSD12, SLC1A1

## G protein-coupled ATP receptor activity
Genes: P2RY1, PPAN-P2RY11

## DNA exonuclease activity
Genes: AEN

## alpha-2A adrenergic receptor binding
Interacting selectively and non-covalently with an alpha-2A adrenergic receptor. (Gene Ontology, GO_0031694)
Genes: ADRA2C, ADRB1, APLP1, GRK2, UCHL1

## carnitine transmembrane transporter activity
Enables the directed movement of carnitine across a membrane. Carnitine is a compound that participates in the transfer of acyl groups across the inner mitochondrial membrane. (Gene Ontology, GO_0015226)
Genes: SLC16A9, SLC22A16, SLC22A4, SLC22A5, SLC25A20, SLC6A14

## acetate CoA-transferase activity
Genes: ACAA1

## putrescine transmembrane transporter activity
Catalysis of the transfer of putrescine from one side of the membrane to the other. Putrescine is 1,4-diaminobutane, the polyamine formed by decarboxylation of ornithine and the metabolic precursor of spermidine and spermine. (Gene Ontology, GO_0015489)
Genes: SLC22A1, SLC22A2, SLC47A1

## nitrate transmembrane transporter activity
Catalysis of the transfer of nitrate ions (NO3-) from one side of a membrane to the other. (Gene Ontology, GO_0015112)
Genes: AQP6

## acetylesterase activity
Catalysis of the reaction: an acetic ester + H2O = an alcohol + acetate. (Gene Ontology, GO_0008126)
Genes: ABHD1, ABHD2, ABHD3, SIAE

## L-dopa decarboxylase activator activity
Interacts with and increases L-dopa decarboxylase activity. (Gene Ontology, GO_0036478)
Genes: PARK7

## superoxide dismutase copper chaperone activity
A copper chaperone activity that specifically delivers copper to the Cu-Zn superoxide dismutase, to activate superoxide dismutase activity. (Gene Ontology, GO_0016532)
Genes: ATP7A, CCS, PARK7

## inositol phosphate phosphatase activity
Catalysis of the reaction: inositol phosphate(n) + H2O = inositol phosphate(n-1) + phosphate. This reaction is the removal of a phosphate group from an inositol phosphate. (Gene Ontology, GO_0052745)
Genes: IMPA1, INPP5J, INPP5K, MINPP1, OCRL

## serine-tRNA ligase activity
Catalysis of the reaction: ATP + L-serine + tRNA(Ser) = AMP + diphosphate + L-seryl-tRNA(Ser). (Gene Ontology, GO_0004828)
Genes: SARS1, SARS2

## inositol-hexakisphosphate phosphatase activity
Catalysis of the reaction: myo-inositol hexakisphosphate + H2O = myo-inositol pentakisphosphate (mixed isomers) + phosphate. (Gene Ontology, GO_0004446)
Genes: MINPP1

## metallodipeptidase activity
Catalysis of the hydrolysis of a dipeptide by a mechanism in which water acts as a nucleophile, one or two metal ions hold the water molecule in place, and charged amino acid side chains are ligands for the metal ions. (Gene Ontology, GO_0070573)
Genes: ACE, CPQ, DPEP1, MEP1A

## isoprenoid diphosphate phosphatase activity
Genes: PLPP6

## 8-hydroxy-dADP phosphatase activity
Catalysis of the reaction8-hydroxy-dADP + H2O = 8-hydroxy-dAMP + phosphate. (Gene Ontology, GO_0044717)
Genes: NUDT18

## satellite DNA binding
Interacting selectively and non-covalently with satellite DNA, the many tandem repeats (identical or related) of a short basic repeating unit; many have a base composition or other property different from the genome average that allows them to be separated from the bulk (main band) genomic DNA. (Gene Ontology, GO_0003696)
Genes: CENPB, DPEP2, MBD4, MLH3

